Knobloch Syndrome
Rattus norvegicus, Rat Genome Database disease ontology annotations

Identifier: DOID:9002033
Synonyms: KNO; Passos-Bueno syndrome; Retinal Detachment and Occipital Encephalocele; retinal detachment, occipital encephalocele
Parent terms: is a syndrome; is a retinal detachment; is a Encephalocele
Child terms with annotated genes: Knobloch Syndrome Type II (1); Knobloch Syndrome Type I (1)
Evidence codes: ISO sequence orthology

Genes annotated directly (4):
- Slc19a1 (solute carrier family 19 member 1): ISO from ClinVar PMID:25741868
- Slc16a2 (solute carrier family 16 member 2): ISO from ClinVar PMID:20083155
- Col18a1 (collagen type XVIII alpha 1 chain): ISO from CTD; ISO from ClinVar PMID:12415512
- Pak2 (p21 (RAC1) activated kinase 2): ISO from ClinVar
